Organism: Homo sapiens
Source: Alliance of Genome Resources disease annotations
Evidence codes: IAGP association of genotype and phenotype

Associated genes (1):
- EXOSC8 (exosome component 8): implicated, IAGP

Disease: pontocerebellar hypoplasia type 1C
A pontocerebellar hypoplasia type 1 characterized by severe muscle weakness and failure to thrive apparent in the first months of life that has material basis in homozygous or compound heterozygous mutation in the EXOSC8 gene on chromosome 13q13.3.
Identifier: DOID:0112334
Synonyms: EXOSC8-RELATED CONDITION; HYPOMYELINATION WITH SPINAL MUSCULAR ATROPHY AND CEREBELLAR HYPOPLASIA; PCH1C
Parent terms: is a autosomal recessive disease; is a pontocerebellar hypoplasia type 1
